carpal tunnel syndrome 2
Homo sapiens, Alliance of Genome Resources disease annotations

A carpal tunnel syndrome that has material basis in heterozygous mutation in the COMP gene on chromosome 19p13.11.

Identifier: DOID:0070467
Synonyms: CTS2
Parent terms: is a autosomal dominant disease; is a carpal tunnel syndrome
Evidence codes: IAGP association of genotype and phenotype

Associated genes (1):
- COMP (cartilage oligomeric matrix protein): implicated, IAGP
